# Mesangial cells, Kidney

Organism: Homo sapiens
Source: singleCellBase
Tissue: Kidney

Markers, PMID 30789893 (6):
- PDGFRB (platelet derived growth factor receptor beta)
- CSPG4 (chondroitin sulfate proteoglycan 4)
- ACTA2 (actin alpha 2, smooth muscle)
- TPM2 (tropomyosin 2)
- MCAM (melanoma cell adhesion molecule)
- CD248 (CD248 molecule)

Markers, PMID 31265809 (3):
COL4A1, GATA3, TMEFF1

Papers: Single-cell transcriptomics reveals gene expression dynamics of Human fetal kidney development | In Vivo Developmental Trajectories of Human Podocyte Inform In Vitro Differentiation of Pluripotent Stem Cell-Derived Podocytes
